# cholesterol homeostasis

Organism: Homo sapiens
Source: Harmonizome dataset GO Biological Process Annotations 2025
Set type: biological process
Association: gene-biological process associations from curated gene annotations
Measurement: association by literature curation

Any process involved in the maintenance of an internal steady state of cholesterol within an organism or cell. (Gene Ontology, GO_0042632)

Genes (81):
- ABCA1 (ATP binding cassette subfamily A member 1)
- ABCA2 (ATP binding cassette subfamily A member 2)
- ABCA5 (ATP binding cassette subfamily A member 5)
- ABCB11 (ATP binding cassette subfamily B member 11)
- ABCG1 (ATP binding cassette subfamily G member 1)
- ABCG4 (ATP binding cassette subfamily G member 4)
- ABCG5 (ATP binding cassette subfamily G member 5)
- ABCG8 (ATP binding cassette subfamily G member 8)
- ACOX1 (acyl-CoA oxidase 1)
- ACSM1 (acyl-CoA synthetase medium chain family member 1)
- ACSM3 (acyl-CoA synthetase medium chain family member 3)
- AKR1C1 (aldo-keto reductase family 1 member C1)
- ANGPTL3 (angiopoietin like 3)
- APOA1 (apolipoprotein A1)
- APOA2 (apolipoprotein A2)
- APOA4 (apolipoprotein A4)
- APOA5 (apolipoprotein A5)
- APOB (apolipoprotein B)
- APOC2 (apolipoprotein C2)
- APOC3 (apolipoprotein C3)
- APOE (apolipoprotein E)
- APOM (apolipoprotein M)
- CAV1 (caveolin 1)
- CAV3 (caveolin 3)
- CD24 (CD24 molecule)
- CES1 (carboxylesterase 1)
- CETP (cholesteryl ester transfer protein)
- CNBP (CCHC-type zinc finger nucleic acid binding protein)
- CYP39A1 (cytochrome P450 family 39 subfamily A member 1)
- CYP7A1 (cytochrome P450 family 7 subfamily A member 1)
- CYP7B1 (cytochrome P450 family 7 subfamily B member 1)
- DGAT2 (diacylglycerol O-acyltransferase 2)
- DISP3 (dispatched RND transporter family member 3)
- EHD1 (EH domain containing 1)
- EPHX2 (epoxide hydrolase 2)
- FABP3 (fatty acid binding protein 3)
- FGFR4 (fibroblast growth factor receptor 4)
- GPIHBP1 (glycosylphosphatidylinositol anchored high density lipoprotein binding protein 1)
- GRAMD1B (GRAM domain containing 1B)
- HDAC9 (histone deacetylase 9)
- HNF1A (HNF1 homeobox A)
- HSDL2 (hydroxysteroid dehydrogenase like 2)
- IL18 (interleukin 18)
- INSIG1 (insulin induced gene 1)
- LAMTOR1 (late endosomal/lysosomal adaptor, MAPK and MTOR activator 1)
- LCAT (lecithin-cholesterol acyltransferase)
- LDAH (lipid droplet associated hydrolase)
- LDLR (low density lipoprotein receptor)
- LDLRAP1 (low density lipoprotein receptor adaptor protein 1)
- LIMA1 (LIM domain and actin binding 1)
- LIPC (lipase C, hepatic type)
- LIPG (lipase G, endothelial type)
- LPL (lipoprotein lipase)
- LRP5 (LDL receptor related protein 5)
- MALL (mal, T cell differentiation protein like)
- MINAR2 (membrane integral NOTCH2 associated receptor 2)
- MTTP (microsomal triglyceride transfer protein)
- NFE2L1 (NFE2 like bZIP transcription factor 1)
- NPC1 (NPC intracellular cholesterol transporter 1)
- NPC1L1 (NPC1 like intracellular cholesterol transporter 1)
- NPC2 (NPC intracellular cholesterol transporter 2)
- NR1D1 (nuclear receptor subfamily 1 group D member 1)
- NR1H2 (nuclear receptor subfamily 1 group H member 2)
- NR1H3 (nuclear receptor subfamily 1 group H member 3)
- PCSK9 (proprotein convertase subtilisin/kexin type 9)
- PLA2G10 (phospholipase A2 group X)
- PLA2G12B (phospholipase A2 group XIIB)
- PNLIP (pancreatic lipase)
- PNLIPRP1 (pancreatic lipase related protein 1)
- PNLIPRP2 (pancreatic lipase related protein 2 (gene/pseudogene))
- PNLIPRP3 (pancreatic lipase related protein 3)
- RALY (RALY heterogeneous nuclear ribonucleoprotein)
- RORA (RAR related orphan receptor A)
- SCARB1 (scavenger receptor class B member 1)
- SIRT1 (sirtuin 1)
- SOAT1 (sterol O-acyltransferase 1)
- SOAT2 (sterol O-acyltransferase 2)
- TMEM97 (transmembrane protein 97)
- TSKU (tsukushi, small leucine rich proteoglycan)
- TTC39B (tetratricopeptide repeat domain 39B)
- XBP1 (X-box binding protein 1)

Link: http://amigo.geneontology.org/amigo/term/GO:0042632
